Organism: Homo sapiens
Source: ChEA3 tissue library, osteoblast
Content: genes co-expressed with the factor in samples of this tissue

Co-expressed genes (300):
SRP19, PSTK, GTF2H5, IFT20, DCTN6, DYNC1LI2, SMIM30, NDUFA5, RWDD1, EEF1E1, ZNG1B, COX11, METTL5, MRPL50, MTRES1, TATDN1, TAF9, SUMO1, PSMA3, FSD2, COMMD8, ATP5MK, LARP7, C1orf54, ZCRB1,
SREK1IP1, PDCD10, COX6C, PTS, SVIP, RBIS, HDAC8, TSLIG1, COMMD6, PPA2, KGD4, MOCS2, TMEM14A, NDUFS4, IFTAP, FKBP3, SUB1, MCMDC2, VPS29, HIGD1A, POLR2K, ATP5PF, CCAR1, SRP9, AAMDC,
ATP5F1E, PPIL3, MTIF3, BCAS2, GTF2A2, AIMP1, MRPS14, GNG10, MORN2, AK6, GTF2F2, SF3B6, ENY2, BBIP1, DPM1, LSM8, SMIM10L1, ETFRF1, ZNF684, SERF1B, PIN4, MCTS1, UQCRB, ZRSR2, SLIRP,
KRT17, RAB13, MNAT1, RBM34, RP11-66N5.2, MRPL13, SSBP1, SEM1, CWC27, CCNC, DEMA1, TXNDC9, NDUFB3, ZCCHC10, RP11-380D15.2, MRPS18C, SLC25A53, GCSHP5, AC092933.4, COPS5, PCBD1, FAM229B, PCNPP2, UBE2V2, C1orf50,
LRAT, CHCHD7, TMEM126A, B3GALT1, OR5BD1P, HMGN5, IMMP1L, ZNF3, LSM1, HMGB1P17, SOCS4, POLR3GL, BTBD17, RP11-572P18.1, KIAA1210, ITGAE, ATP5MJ, PTPN11, METAP2, NUP42, RP9P, SMIM19, STRBP, DNAJC19, LLPH,
SMIM8, NDUFA12, DSCR4, YAF2, RAD51C, TEX101, MTND2P12, AC093826.1, LCN15, NDUFS5, EIF5B, EEF1AKMT2, PYURF, SNAPC5, SEC11C, CCDC148, GCSH, RP9, ZNG1E, IGIP, RP3-499B10.3, PPIAL4G, PRAMEF33, BRMS1L, RPL7,
MRPL42, MRPL47, HES2, TZMP1, CDC26, HINT3, ERCC8, ACTR6, MRPL33, XPA, LSM5, DNAL1, MRPS33, CIRSR, OARD1, SEC14L3, C22orf39, CTRC, OR1I1, RND1, OR4F17, TAF11, GTPBP8, THOC7, PRLHR,
PDCD5, SYF2, FOXA2, CDH12, TXNDC17, UQCC5, SELENOK, SPIB, MICU2, FUNDC1, GEMIN2, ACADM, GCNT1P5, ACSL6, TLCD5, C5orf63, TMEM126B, PDCD2, AGBL2, NDUFB5, PCNP, CDK7, TRPM6, OR4C3, CAAP1,
BPIFA2, MYEF2, HDIP1, ELOC, PTRHD1, RPAIN, OTOP2, ACYP1, RTRAF, NDUFAF8, RPS27L, PIGX, CRIPT, OR7E156P, COX17, CCDC90B, RIDA, LMOD3, PAIP2B, CETN3, MS4A10, ECEL1P1, KRT26, NSA2, ZC3H15,
TPRKB, NUDCD2, NDUFAB1, TMEM242, PCDHB1, CISD1, VCF2, UPF3B, CTD-2062F14.2, UBE2E1, BCCIP, RP11-844G16.1, TAAR4P, COA8, ACP1, SNX24, AICDA, LINC02694, NDUFA1, MAGEA9B, ZC3H8, SWI5, PSMA4, MAGOHB, KLK2,
SETD9, ZCCHC9, PRR34, SNRPE, MRPL40, ZNF599, LIAS, RPL37, NFYB, TIMM9, RPL22L1, TMBIM7P, CDKL3, MRPL32, MPLKIP, RPL26, TEX13B, HSPE1, ARL3, RPS27A, KRT8P7, BOLA3, SUGCT, EIF3M, CFAP68,
ESF1, NDUFB6, COX7B, IGKV1D-17, OR1X1P, ZNF354B, BBLN, FDX1, PROP1, COX16, HNRNPH3, SEPTIN7P2, CCDC167, ATP5IF1, NDUFAF4, SERF1A, NCR1, SV2C, RPS24, LCN8, SELENOH, RP11-641C17.4, TIGAR, RP11-1396O13.2, MTHFD2L

Transcription factor: FAM200B (zinc finger BED-type containing 11)
